Organism: Caenorhabditis elegans
Source: Gene Ontology annotations
Aspect: biological process
Evidence codes: IBA biological aspect of ancestor; IDA direct assay; IEA electronic annotation

Genes annotated directly (2):
- fce-2 (CAAX prenyl protease 2): involved in, IDA PMID:12487630; IEA; IBA
- fce-1 (CAAX prenyl protease 1 homolog): involved in, IDA PMID:12487630; IEA; IBA

GO term: CAAX-box protein processing
The second process in a series of specific posttranslational modifications to the CAAX box region of CAAX box proteins, in which the last three amino acids of the protein (AAX) are removed by proteolysis.
Identifier: GO:0071586
Parent terms: is a protein processing; part of CAAX-box protein maturation
